Organism: Rattus norvegicus
Source: Rat Genome Database disease ontology annotations
Evidence codes: HEP high-throughput expression pattern; IEP expression pattern; IMP mutant phenotype; ISO sequence orthology

Genes annotated directly (22):
- Ahr (aryl hydrocarbon receptor): ameliorates, IMP PMID:32112355
- Cyp27b1 (cytochrome P450, family 27, subfamily b, polypeptide 1): treatment, IEP PMID:37244046
- Camk2a (calcium/calmodulin-dependent protein kinase II alpha): treatment, IEP PMID:37244046
- Alox5 (arachidonate 5-lipoxygenase): IEP PMID:28502039
- Ryr1 (ryanodine receptor 1): treatment, IEP PMID:37244046
- Vdr (vitamin D receptor): treatment, IEP PMID:37244046
- Mir494 (microRNA 494): ISO PMID:25854542
- Nos2 (nitric oxide synthase 2): treatment, IEP PMID:37244046
- Gatm (glycine amidinotransferase): HEP PMID:19664912; IMP PMID:15462098
- Cyp24a1 (cytochrome P450, family 24, subfamily a, polypeptide 1): treatment, IEP PMID:37244046
- Itpr1 (inositol 1,4,5-trisphosphate receptor, type 1): treatment, IEP PMID:37244046
- Alox5ap (arachidonate 5-lipoxygenase activating protein): IEP PMID:28502039
- Trpa1 (transient receptor potential cation channel, subfamily A, member 1): ISO PMID:40780049
- Cacna1g (calcium voltage-gated channel subunit alpha1 G): treatment, IEP PMID:37244046
- Gpx3 (glutathione peroxidase 3): treatment, IEP PMID:22115772; IEP PMID:23662110; IEP PMID:27412471
- Tgfb1 (transforming growth factor, beta 1): treatment, IEP PMID:37244046
- S100b (S100 calcium binding protein B): treatment, IEP PMID:37244046
- Ltc4s (leukotriene C4 synthase): IEP PMID:28502039
- Cacna1s (calcium voltage-gated channel subunit alpha1 S): treatment, IEP PMID:37244046
- Havcr1 (hepatitis A virus cellular receptor 1): treatment, IEP PMID:37244046
- S100a1 (S100 calcium binding protein A1): treatment, IEP PMID:37244046
- Gc (vitamin D binding protein): treatment, IEP PMID:37244046

Disease: nephrotoxicity
This is toxicity that causes injury to the kidney or damages its function. It is a poisonous effect of some substances, both toxic chemicals and medications.
Identifier: DOID:9006956
Synonyms: kidney toxicity; renal toxicity
Parent terms: is a kidney disease; is a Pathologic Processes; is a Drug-Related Side Effects and Adverse Reactions
